# neuromuscular junction development

Organism: Homo sapiens
Source: Harmonizome dataset GO Biological Process Annotations 2015
Set type: biological process

A process that is carried out at the cellular level which results in the assembly, arrangement of constituent parts, or disassembly of a neuromuscular junction. (Gene Ontology, GO_0007528)

Genes (35):
- AFG3L2 (AFG3 like matrix AAA peptidase subunit 2)
- AGRN (agrin)
- ALS2 (alsin Rho guanine nucleotide exchange factor ALS2)
- ANK3 (ankyrin 3)
- APP (amyloid beta precursor protein)
- CACNA1S (calcium voltage-gated channel subunit alpha1 S)
- CACNA2D2 (calcium voltage-gated channel auxiliary subunit alpha2delta 2)
- CACNB1 (calcium voltage-gated channel auxiliary subunit beta 1)
- CACNB2 (calcium voltage-gated channel auxiliary subunit beta 2)
- CACNB3 (calcium voltage-gated channel auxiliary subunit beta 3)
- CACNB4 (calcium voltage-gated channel auxiliary subunit beta 4)
- CACNG2 (calcium voltage-gated channel auxiliary subunit gamma 2)
- CHRNA1 (cholinergic receptor nicotinic alpha 1 subunit)
- COL4A1 (collagen type IV alpha 1 chain)
- COL4A5 (collagen type IV alpha 5 chain)
- DOK7 (docking protein 7)
- DVL1 (dishevelled segment polarity protein 1)
- ERBB2 (erb-b2 receptor tyrosine kinase 2)
- FGFR2 (fibroblast growth factor receptor 2)
- KY (kyphoscoliosis peptidase)
- LAMB2 (laminin subunit beta 2)
- LRP4 (LDL receptor related protein 4)
- LRRK2 (leucine rich repeat kinase 2)
- MUSK (muscle associated receptor tyrosine kinase)
- NEDD4 (NEDD4 E3 ubiquitin protein ligase)
- NRDC (nardilysin convertase)
- NTRK2 (neurotrophic receptor tyrosine kinase 2)
- P2RX2 (purinergic receptor P2X 2)
- PAK1 (p21 (RAC1) activated kinase 1)
- PDZRN3 (PDZ domain containing ring finger 3)
- SNTA1 (syntrophin alpha 1)
- TNC (tenascin C)
- UNC13A (unc-13 homolog A)
- UNC13B (unc-13 homolog B)
- ZC4H2 (zinc finger C4H2-type containing)

Link: http://amigo.geneontology.org/amigo/term/GO:0007528
